Organism: Mus musculus
Source: MSigDB 2026.2.Mm, GO biological process

Members (19):
Ahi1, Bbs10, Cabp4, Casz1, Cnga3, Crb2, Dio3, Gnat1, Gnat2, Hcn1, Mir124a-1, Mir124a-2, Mir182, Mir183, Mir96, Pde6c, Rorb, Rp1, Thy1

Gene set: GOBP_RETINAL_CONE_CELL_DIFFERENTIATION
retinal cone cell differentiation
Exact source: GO:0042670
